GO term: intracellular sterol transport
Species: Canis lupus familiaris
Database: Gene Ontology annotations
Description: The directed movement of sterols within cells.
Identifier: GO:0032366
Parent terms: is a sterol transport; is a intracellular lipid transport
Child terms with annotated genes: intracellular cholesterol transport (22)
Aspect: biological process
Evidence codes: IBA biological aspect of ancestor; IEA electronic annotation

Genes annotated directly (4):
- ARV1 (ARV1 homolog, fatty acid homeostasis modulator): involved in, IEA
- GRAMD1A (GRAM domain containing 1A): involved in, IBA; IEA
- GRAMD1B (GRAM domain containing 1B): involved in, IEA
- GRAMD1C (GRAM domain containing 1C): involved in, IBA; IEA

Further genes annotated to more specific terms (21):
A0A8I3PDV0 ABCA1 ARL8B DCTN1 LDLRAP1 LOC119876012 NPC1 NPC2 OSBP OSBPL1A PIP4K2A RELCH RILP STAR STARD4 TPCN2 TSPO2 VPS4A VPS51 VPS53 VPS54
